DEFB106A (Homo sapiens): relations recorded in curated interaction databases

DEFB106A interacts with ALOX12B (BioGRID) [PMID 33961781]; CDSN (BioGRID) [PMID 33961781]; CEMIP2 (BioGRID) [PMID 33961781]; CES3 (BioGRID) [PMID 33961781]; CST6 (BioGRID) [PMID 33961781]; CTSV (BioGRID) [PMID 33961781]; EMC3 (BioGRID) [PMID 33961781]; EMC4 (BioGRID) [PMID 33961781]; EMC7 (BioGRID) [PMID 33961781]; EMC8 (BioGRID) [PMID 33961781]; IL37 (BioGRID) [PMID 33961781]; PCYOX1L (BioGRID) [PMID 33961781]; POF1B (BioGRID) [PMID 33961781]; RNASE7 (BioGRID) [PMID 33961781]; SERPINB7 (BioGRID) [PMID 33961781]; TGM1 (BioGRID) [PMID 33961781].